microRNA set: arachidonic acid omega-hydroxylase activity (GO:0052869)
Species: Homo sapiens
Database: miEAA, GO Annotations indirect mature

microRNAs (61):
hsa-miR-548aj-5p, hsa-miR-4483, hsa-miR-363-5p, hsa-miR-510-3p, hsa-miR-1468-3p, hsa-miR-940, hsa-miR-3127-5p, hsa-miR-3154, hsa-miR-7515, hsa-miR-4441, hsa-miR-124-3p, hsa-miR-155-5p, hsa-miR-1293, hsa-miR-4270, hsa-miR-6754-5p, hsa-miR-500a-5p, hsa-miR-654-5p, hsa-miR-1270, hsa-miR-378a-5p, hsa-miR-7152-5p, hsa-miR-4711-3p, hsa-miR-3185, hsa-miR-6880-5p, hsa-miR-4747-5p, hsa-miR-548f-5p,
hsa-miR-6757-5p, hsa-miR-548g-5p, hsa-miR-3662, hsa-miR-5196-5p, hsa-miR-548aw, hsa-miR-6769a-5p, hsa-miR-19b-3p, hsa-miR-541-3p, hsa-miR-497-3p, hsa-miR-6766-5p, hsa-miR-3665, hsa-miR-620, hsa-miR-6893-5p, hsa-miR-9500, hsa-miR-1200, hsa-miR-211-3p, hsa-miR-506-5p, hsa-miR-6756-5p, hsa-miR-26b-5p, hsa-miR-548x-5p, hsa-miR-4690-5p, hsa-miR-6134, hsa-miR-6748-5p, hsa-miR-3124-3p, hsa-miR-6745,
hsa-miR-3074-5p, hsa-miR-488-3p, hsa-miR-501-5p, hsa-miR-4781-3p, hsa-miR-4683, hsa-miR-4736, hsa-miR-6769b-5p, hsa-miR-19a-3p, hsa-miR-6808-5p, hsa-miR-375-3p, hsa-miR-192-3p
